Organism: Mus musculus
Source: miEAA, GO Annotations indirect mature

microRNAs (17):
mmu-miR-122-5p, mmu-miR-128-3p, mmu-miR-130a-3p, mmu-miR-130b-3p, mmu-miR-136-5p, mmu-miR-148a-3p, mmu-miR-148b-3p, mmu-miR-152-3p, mmu-miR-19a-3p, mmu-miR-19b-3p, mmu-miR-301a-3p, mmu-miR-301b-3p, mmu-miR-466f-3p, mmu-miR-466q, mmu-miR-467f, mmu-miR-669c-3p, mmu-miR-672-3p

microRNA set: regulation of synaptic transmission, cholinergic (GO:0032222)
